Abnormality of the scalp hair
Homo sapiens, Human Phenotype Ontology gene annotations

An abnormality of the hair of head.

Identifier: HP:0100037
Parent terms: is a Abnormal hair morphology; is a Abnormal scalp morphology
Child terms with annotated genes: Sparse scalp hair (158); Alopecia of scalp (64); Abnormality of the hairline (311); Slow-growing scalp hair (4)
Further genes annotated only to more specific terms: 479

Genes in whose patients this phenotype was looked for and not seen (1):
- IKBKG : ectodermal dysplasia and immunodeficiency 1 (OMIM:300291, 0/1)
